Organism: Homo sapiens
Source: Enrichr library Rummagene transcription factors
Set type: gene sets mined from supplementary tables of open-access papers
Resource: https://rummagene.com/

Genes (11):
KLHL36, KLHL24, LAMB1, KLHL33, KLHL28, KLK4, KRT8, KLHL29, KLF6, KRT18, LAMC2

Gene list: PMC3898078-1471-2164-15-40-S1.pdf-43-KLF6 KLF6
Study: PMC3898078
